hsa-miR-548au-5p
Homo sapiens, DIANA-TarBase v9

Targets supported by HITS-CLIP (4):
PDHA1, OPA1, TNPO1, CD63
